# BL7903 (C16orf53)

Organism: Homo sapiens
Source: Harmonizome dataset NURSA Protein Complexes
Set type: protein complex
Association: protein-protein complex associations by identification of protein in complex recovered using IP-MS
Measurement: protein complex by immuno-precipitation followed by mass spectrometry

Genes (145):
ACACA, ACTC1, ACTG1, ACTG2, AHNAK, ANLN, ARF4, ARHGEF2, ASH2L, ASXL2, B3GLCT, BAP1, BCL9L, C4B, CAD, CALML5, CCAR2, CLTC, CLTCL1, CPSF6, DBT, DCD, DDB1, DDIT4, DDX17,
DDX39A, DDX46, DDX5, DLAT, DLD, DLST, DNAH2, DNM2, DPY30, DSP, DYNC1H1, DYNLL2, EEF1A1, EEF1A2, EEF1D, ELOB, ELOC, EZR, FASN, FKBP15, FLACC1, FLII, FLNA, FLNB, GTF2I,
GTSE1, HCFC1, HNRNPF, HNRNPK, HNRNPM, HRNR, HSP90AA1, HSP90AB1, HSPA1B, HSPA1L, HSPA2, HSPA5, HSPA6, HSPA8, HSPA9, HSPB1, IQGAP1, ISL2, ITPKB, KARS1, KDM6A, KGD4, KIF23, KIF2C, KMT2C,
KPNB1, LMNA, LRRFIP1, LRRFIP2, MAD1L1, MATR3, MDC1, MYL6, NCOA6, NPM1, NUMA1, OGDH, OGDHL, PAGR1, PARP1, PAXIP1, PCBP1, PCBP2, PDHA1, PDHB, PDHX, PHLDB1, PRDM15, PTBP1, PUF60,
RACGAP1, RANBP2, RAVER1, RBBP5, RBBP7, RFC3, RIF1, RPL7, RPS27A, RPS3, RUVBL1, RUVBL2, SF3B1, SFPQ, SHMT1, SHMT2, SMC3, SNRPD3, STAT3, TARDBP, TOP2A, TOP2B, TP53BP1, TPR, TRIM28,
TUBA1B, TUBA1C, TUBA3E, TUBA4A, TUBB, TUBB2A, TUBB4B, TUBB6, TUBB7P, TUBG1, TUBG2, TUBGCP2, TUBGCP3, UBA52, UBE2N, UNC13A, UTY, UVRAG, WDR5, WRNIP1
